Gene set: SIRT2 Signaling in Aging
Species: Homo sapiens
Database: Enrichr library Elsevier Pathway Collection
Set type: genes taking part in a curated pathway
Resource: http://www.transgene.ru/disease-pathways/

Genes (22):
- ACLY (ATP citrate lyase)
- ACSS2 (acyl-CoA synthetase short chain family member 2)
- BCL2L1 (BCL2 like 1)
- CDC20 (cell division cycle 20)
- CDK9 (cyclin dependent kinase 9)
- CDKN1B (cyclin dependent kinase inhibitor 1B)
- EP300 (EP300 lysine acetyltransferase)
- FOXO1 (forkhead box O1)
- FOXO3 (forkhead box O3)
- FOXO4 (forkhead box O4)
- KRAS (KRas proto-oncogene, GTPase)
- NAMPT (nicotinamide phosphoribosyltransferase)
- NMNAT1 (nicotinamide nucleotide adenylyltransferase 1)
- PCK1 (phosphoenolpyruvate carboxykinase 1)
- PKM (pyruvate kinase M1/2)
- RELA (RELA proto-oncogene, NF-kB subunit)
- RICTOR (RPTOR independent companion of MTOR complex 2)
- RIPK1 (receptor interacting serine/threonine kinase 1)
- SIRT2 (sirtuin 2)
- TP53 (tumor protein p53)
- TUBA1B (tubulin alpha 1b)
- TUBA1C (tubulin alpha 1c)
